Organism: Mus musculus
Source: miEAA, miRWalk GO mature

microRNAs (6):
- mmu-miR-146a-5p
- mmu-miR-541-5p
- mmu-miR-1a-3p
- mmu-miR-9-5p
- mmu-miR-34a-5p
- mmu-miR-130a-3p

microRNA set: GO0003181 atrioventricular valve morphogenesis
